Cell type: Natural killer cell, Breast, Triple-negative breast cancer
Species: Homo sapiens
Database: CellMarker 2.0
Cell Ontology: CL:0000623
Papers: Stromal cell diversity associated with immune evasion in human triple-negative breast cancer. The EMBO journal 2020 (PMID 32790115)
Tissue: Breast
Condition: Triple-negative breast cancer

Marker genes (5):
- GNLY (granulysin): experiment (PMID 32790115)
- KLRD1 (killer cell lectin like receptor D1): experiment (PMID 32790115)
- NCAM1 (neural cell adhesion molecule 1): experiment (PMID 32790115)
- NCR1 (natural cytotoxicity triggering receptor 1): experiment (PMID 32790115)
- XCL1 (X-C motif chemokine ligand 1): experiment (PMID 32790115)
